Senile angioma
Homo sapiens, DisGeNET, all sources

UMLS: C0343082
Class: Neoplastic Process

Score 0.1 to 0.3 (1):
PTEN

Score below 0.1, mostly text-mined (7):
GNA11, GNAQ, CCNE1, NOS2, MAP2K1, GNA14, MIR424
